# 15120971-Table3

Organism: Homo sapiens
Source: Harmonizome dataset GeneSigDB Published Gene Signatures
Set type: PubMedID
Association: gene-PubMedID associations by PubMedID of publication reporting gene signature
Measurement: association by data aggregation

Genes (46):
- ADGRG3 (adhesion G protein-coupled receptor G3)
- ALAS2 (5'-aminolevulinate synthase 2)
- BLCAP (BLCAP apoptosis inducing factor)
- BTG2 (BTG anti-proliferation factor 2)
- CAVIN1 (caveolae associated protein 1)
- CCL3 (C-C motif chemokine ligand 3)
- CCL4 (C-C motif chemokine ligand 4)
- CD53 (CD53 molecule)
- CHKB (choline kinase beta)
- DHX9 (DExH-box helicase 9)
- DNAJB2 (DnaJ heat shock protein family (Hsp40) member B2)
- DUSP2 (dual specificity phosphatase 2)
- EGR1 (early growth response 1)
- EGR2 (early growth response 2)
- EIF1 (eukaryotic translation initiation factor 1)
- EIF4A2 (eukaryotic translation initiation factor 4A2)
- GABARAPL1 (GABA type A receptor associated protein like 1)
- GADD45A (growth arrest and DNA damage inducible alpha)
- GADD45B (growth arrest and DNA damage inducible beta)
- GATA6 (GATA binding protein 6)
- H1-2 (H1.2 linker histone, cluster member)
- H3-3A (H3.3 histone A)
- IER2 (immediate early response 2)
- IER3 (immediate early response 3)
- IFRD1 (interferon related developmental regulator 1)
- IL17RA (interleukin 17 receptor A)
- IRF1 (interferon regulatory factor 1)
- JUN (Jun proto-oncogene, AP-1 transcription factor subunit)
- LTB (lymphotoxin beta)
- MPL (MPL proto-oncogene, thrombopoietin receptor)
- NR4A1 (nuclear receptor subfamily 4 group A member 1)
- PATJ (PATJ crumbs cell polarity complex component)
- PAX6 (paired box 6)
- PFDN2 (prefoldin subunit 2)
- PIM1 (Pim-1 proto-oncogene, serine/threonine kinase)
- RAG1 (recombination activating 1)
- RGS2 (regulator of G protein signaling 2)
- RUNX2 (RUNX family transcription factor 2)
- SATB1 (SATB homeobox 1)
- SRGN (serglycin)
- ST6GALNAC5 (ST6 N-acetylgalactosaminide alpha-2,6-sialyltransferase 5)
- STX3 (syntaxin 3)
- TGIF1 (TGFB induced factor homeobox 1)
- TSC22D1 (TSC22 domain family member 1)
- TSSC4 (tumor suppressing subtransferable candidate 4)
- ZFAND5 (zinc finger AN1-type containing 5)

Study: PMID:15120971
Link: http://genesigdb.org/genesigdb/signaturedetail.jsp?signatureId=15120971-Table3
